Organism: Homo sapiens
Source: CellMarker 2.0
Tissue: Uterus
Condition: normal

Marker genes (3):
- NCAM1 (neural cell adhesion molecule 1): reported as CD56; experiment (PMID 26105890)
- CD3: experiment (PMID 26105890)
- FCGR3A (Fc gamma receptor IIIa): reported as CD16; experiment (PMID 26105890)

Cell type: Natural killer cell, Uterus
Cell Ontology: CL:0000623
Papers: PP035. Genome-wide expression profile of first and second trimester human uterine natural killer cells. Pregnancy hypertension 2013 (PMID 26105890)
